Organism: Homo sapiens
Source: Rat Genome Database disease ontology annotations
Evidence codes: IAGP association of genotype and phenotype

Genes annotated directly (1):
- PIK3CA (phosphatidylinositol-4,5-bisphosphate 3-kinase catalytic subunit alpha): IAGP from ClinVar PMID:22729224

Further genes annotated to more specific terms (1):
- AKT2 (AKT serine/threonine kinase 2)

Disease: Facial Hemihypertrophy
Identifier: DOID:9006378
Synonyms: Facial Asymmetry; Hemifacial Hyperplasia; Hemifacial Hypertrophy
Parent terms: is a Hyperplasia; is a Facial Asymmetry
Child terms with annotated genes: hypoinsulinemic hypoglycemia with hemihypertrophy (1)
